MAPK11 (mitogen-activated protein kinase 11)
Homo sapiens, KEA3, Cheng.KSIN library

Content: kinase-substrate interactions compiled by Cheng and colleagues

Substrates (17):
BFAR CCND3 CDC25B E2F1 EEF2K EGFR EWSR1 GYS1 HBP1 HIF1A HNF4A LZTS1 MAPKAPK5 NR3C1 PPP1R13L PRKCE RPTOR
